gga-miR-124b
Gallus gallus, miRDB v6.0

Method: targets predicted by MirTarget, scored from 50 to 100; a score above 80 is most likely real

Predicted targets, score 80 to 90 (207):
ABHD3, ACTB, ADRA1D, AGPAT4, AHR1A, AIG1, ALCAM, ALDH7A1, AMMECR1, ANTXR2, ARFGAP3, ARVCF, ATP6V0A2, BCLAF3, CACNB2, CACNB4, CADPS2, CBLN2, CCNF, CCSER1, CD274, CD99, CDK6, CDKN2AIP, CDKN3,
CEP85, CFC1, CFL2, CHD1, CHP1, CLCN6, CLIC4, CLIC6, CNTN3, CPOX, CPTP, CREB1, CRLF3, CYP2U1, DENND6A, DHCR24, DHRS11, DIXDC1, DNAJC1, DPYSL3, DSG2, EAF1, EIF3J, EMB, EMP2,
ENTPD3, EPHX3, ETV1, EYA4, FAM177A1, FAM219A, FAM78B, FAR1, FBXO30, FKBP9, FNBP1L, FOXK1, FSTL1, GAS2, GCN1, GIT2, GJA4, GPD1L, GPR22, GPR85, HBP1, HIPK3, HTR4, IBA57, INA,
ITGA8, JAG2, JAKMIP3, JAZF1, KALRN, KCNQ5, KDF1, KIAA0930, KIF13B, KLF13, KLF9, LARP1B, LATS1, LEPROT, LONRF1, LPCAT3, LYPD1, MAN1A2, MAP3K9, MAP7, MAPK12, MAPK14, MARCHF8, MCTP2, MED26,
MINAR1, MITF, MLLT3, MSN, MTF2, MTMR12, MTNAP1, MYO10L, MYPN, MYRIP, NAV3, NDST3, NEDD9, NFIB, NOLC1, NOXO1, NRP2, NUSAP1, OSBPL5, OSBPL6, OSTC, OTUD1, PAIP2B, PANK3, PAPD5,
PARP9, PDCD10, PDE3B, PDE7A, PDP2, PEDS1, PHF21B, PIAS1, PIK3C2A, PLCE1, PLEKHG7, PLS1, PMAIP1, PPTC7, PRKAB1, PTPN1, PTPN3, QDPR, QKI, QSER1, RAB39A, RAP2A, RAP2B, RAVER2, RBKS,
RBM10, RBM24, RCOR1, REEP1, RHOU, ROR1, RRAD, RYR3, SAR1B, SBK1, SBSPON, SCAF11, SCAMP4, SCIN, SEC61A2, SEC62, SERINC2, SLC16A9, SLC35B1, SLC38A10, SLC38A12, SLC41A2, SLC6A2, SLC9A3, SLC9A6,
SLK, SMAD5, SNAI2, SP3, SPOPL, SPPL2C, SRPRA, SSH1, SUGT1, TAB2, TAF9, TCIM, TLL1, TM9SF2, TMCC3, TNFSF15, TRIM45, UBA6, UBE2V2, USP48, VAMP1, VHL, VSIR, VSNL1, WDR41,
WNT11, XYLT1, ZCCHC14, ZCRB1, ZFPM2, ZNF292, ZNF654

Predicted targets, score 90 to 100 (150):
- LCP1 (lymphocyte cytosolic protein 1)
- PRKAG2 (protein kinase AMP-activated non-catalytic subunit gamma 2)
- STK4 (serine/threonine kinase 4)
- UBOX5 (U-box domain containing 5)
- CDH11 (cadherin 11)
- CLIC5 (chloride intracellular channel 5)
- ZNF503 (zinc finger protein 503)
- SNCAIP (synuclein alpha interacting protein)
- DYNLT3 (dynein light chain Tctex-type 3)
- PRKAA2 (protein kinase AMP-activated catalytic subunit alpha 2)
- NR3C1 (nuclear receptor subfamily 3 group C member 1)
- STK38 (serine/threonine kinase 38)
- ACSL1 (acyl-CoA synthetase long-chain family member 1)
- HHEX (hematopoietically expressed homeobox)
- RPIA (ribose 5-phosphate isomerase A)
- RNF216 (ring finger protein 216)
- SETBP1 (SET binding protein 1)
- UGCG (UDP-glucose ceramide glucosyltransferase)
- WDR11 (WD repeat domain 11)
- LOC396477 (hepatic lectin)
- TMEM271 (transmembrane protein 271)
- RASD2 (RASD family member 2)
- MAGT1 (magnesium transporter 1)
- SUCLG2 (succinate-CoA ligase GDP-forming beta subunit)
- RASSF8 (Ras association domain family member 8)
- ELL2 (elongation factor for RNA polymerase II 2)
- SIX5 (SIX homeobox 5)
- VAMP7 (vesicle associated membrane protein 7)
- NOM1 (nucleolar protein with MIF4G domain 1)
- PRRC1 (proline rich coiled-coil 1)
- ELK4 (ELK4, ETS transcription factor)
- VPS4B (vacuolar protein sorting 4 homolog B)
- ITPR3 (inositol 1,4,5-trisphosphate receptor type 3)
- VAT1 (vesicle amine transport 1)
- ANKFY1 (ankyrin repeat and FYVE domain containing 1)
- OSBP2 (oxysterol binding protein 2)
- C1GALT1 (core 1 synthase, glycoprotein-N-acetylgalactosamine 3-beta-galactosyltransferase 1)
- CHSY1 (chondroitin sulfate synthase 1)
- TROVE2 (TROVE domain family member 2)
- CCDC28A (coiled-coil domain containing 28A)
- ROCK2 (Rho associated coiled-coil containing protein kinase 2)
- NXT2 (nuclear transport factor 2 like export factor 2)
- C4H4ORF46 (chromosome 4 open reading frame, human C4orf46)
- ELOVL5 (ELOVL fatty acid elongase 5)
- FZD6 (frizzled class receptor 6)
- MAPRE1 (microtubule associated protein RP/EB family member 1)
- RFX4 (regulatory factor X4)
- STAG2 (stromal antigen 2)
- PRTG (protogenin)
- DTX2 (deltex E3 ubiquitin ligase 2)
- DMD (dystrophin)
- ATP6V0E1 (ATPase H+ transporting V0 subunit e1)
- ROCK1 (Rho-associated, coiled-coil containing protein kinase 1)
- CADM2 (cell adhesion molecule 2)
- CNTN1 (contactin 1)
- IFNGR2 (interferon gamma receptor 2 (interferon gamma transducer 1))
- AMOTL1 (angiomotin like 1)
- ANO6 (anoctamin 6)
- MYO9B (myosin IXB)
- CNKSR2 (connector enhancer of kinase suppressor of Ras 2)
- SLC16A1 (solute carrier family 16 member 1)
- ARHGEF3 (Rho guanine nucleotide exchange factor 3)
- AGO1 (argonaute 1, RISC catalytic component)
- FAM78A (family with sequence similarity 78 member A)
- SNIP1 (Smad nuclear interacting protein 1)
- RWDD4 (RWD domain containing 4)
- ESYT2 (extended synaptotagmin 2)
- AFF3 (AF4/FMR2 family member 3)
- OXSR1 (oxidative stress responsive 1)
- WASF3 (WASP family member 3)
- ACAA2 (acetyl-CoA acyltransferase 2)
- ARHGDIA (Rho GDP dissociation inhibitor alpha)
- RBMS3 (RNA binding motif single stranded interacting protein 3)
- KATNBL1 (katanin regulatory subunit B1 like 1)
- DESI2 (desumoylating isopeptidase 2)
- LMX1A (LIM homeobox transcription factor 1, alpha)
- SEC22B (SEC22 homolog B, vesicle trafficking protein)
- EDN1 (endothelin 1)
- TMEM72 (transmembrane protein 72)
- SDCBP (syndecan binding protein)
- TRERF1 (transcriptional regulating factor 1)
- OSBPL3 (oxysterol binding protein like 3)
- SUSD3 (sushi domain containing 3)
- RRBP1 (ribosome binding protein 1)
- RAI14 (retinoic acid induced 14)
- PTPN12 (protein tyrosine phosphatase, non-receptor type 12)
- EIF4G2 (eukaryotic translation initiation factor 4 gamma 2)
- CD164 (CD164 molecule)
- SLC35F5 (solute carrier family 35 member F5)
- ZNF800 (zinc finger protein 800)
- KLHL17 (kelch like family member 17)
- RALGPS2 (Ral GEF with PH domain and SH3 binding motif 2)
- USP35 (ubiquitin specific peptidase 35)
- RBBP8 (RB binding protein 8, endonuclease)
- P4HA1 (prolyl 4-hydroxylase subunit alpha 1)
- GRIA4 (glutamate ionotropic receptor AMPA type subunit 4)
- B4GALNT3 (beta-1,4-N-acetyl-galactosaminyltransferase 3)
- MYLIP (myosin regulatory light chain interacting protein)
- SLC7A14 (solute carrier family 7 member 14)
- ADAM8 (ADAM metallopeptidase domain 8)
- CD276 (CD276 molecule)
- NFATC1 (nuclear factor of activated T-cells 1)
- CLUAP1 (clusterin associated protein 1)
- PDK3 (pyruvate dehydrogenase kinase 3)
- NOL4 (nucleolar protein 4)
- HDAC4 (histone deacetylase 4)
- EPHA3 (EPH receptor A3)
- LANCL3 (LanC like 3)
- NCOA7 (nuclear receptor coactivator 7)
- PLCXD3 (phosphatidylinositol specific phospholipase C X domain containing 3)
- PARP16 (poly(ADP-ribose) polymerase family member 16)
- TMEM263 (transmembrane protein 263)
- WASF2 (WAS protein family member 2)
- SLC35A1 (solute carrier family 35 member A1)
- CADPS (calcium dependent secretion activator)
- OMA1 (OMA1 zinc metallopeptidase)
- LRIG1 (leucine rich repeats and immunoglobulin like domains 1)
- ARL5B (ADP ribosylation factor like GTPase 5B)
- GRPEL2 (GrpE like 2, mitochondrial)
- MYORG (myogenesis regulating glycosidase)
- SEC23A (Sec23 homolog A, coat complex II component)
- MBOAT2 (membrane bound O-acyltransferase domain containing 2)
- SEPTIN11 (septin 11)
- UBR3 (ubiquitin protein ligase E3 component n-recognin 3 (putative))
- LRRC1 (leucine rich repeat containing 1)
- MYH10 (myosin, heavy chain 10, non-muscle)
- SLC35B2 (solute carrier family 35 member B2)
- BTBD10 (BTB domain containing 10)
- ASB1 (ankyrin repeat and SOCS box containing 1)
- PTBP1 (polypyrimidine tract binding protein 1)
- VAT1L (vesicle amine transport 1 like)
- CLDN5 (claudin 5)
- CBLN3 (cerebellin 3 precursor)
- ZCCHC24 (zinc finger CCHC-type containing 24)
- RBMS1 (RNA binding motif single stranded interacting protein 1)
- KLF4 (Kruppel like factor 4)
- EGR1 (early growth response 1)
- FBXL7 (F-box and leucine rich repeat protein 7)
- TCF3 (transcription factor 3)
- SLC4A7 (solute carrier family 4 member 7)
- KLHL28 (kelch like family member 28)
- TXNDC5 (thioredoxin domain containing 5)
- XKR6 (XK related 6)
- ELAPOR2 (endosome-lysosome associated apoptosis and autophagy regulator family member 2)
- ANXA11 (annexin A11)
- MYL12B (myosin light chain 12B)
- RALA (RAS like proto-oncogene A)
- NR3C2 (nuclear receptor subfamily 3 group C member 2)
- MPC1L (mitochondrial pyruvate carrier 1-like)
- ANXA7 (annexin A7)

Transcript models since retired from RefSeq, score 80 or more (108):
NM_001030913, NM_205468, XM_001234658, XM_001235392, XM_004935581, XM_004938762, XM_004939433, XM_004942018, XM_004947438, XM_004949695, XM_015273517, XM_015275159, XM_015275161, XM_015275164, XM_015275168, XM_015275169, XM_015275671, XM_015276099, XM_015276101, XM_015276311, XM_015276312, XM_015276313, XM_015276314, XM_015277974, XM_015278344,
XM_015278623, XM_015280046, XM_015280077, XM_015280079, XM_015280081, XM_015280082, XM_015280344, XM_015280823, XM_015280870, XM_015281210, XM_015281412, XM_015281790, XM_015282141, XM_015282543, XM_015282619, XM_015283382, XM_015283496, XM_015283781, XM_015283812, XM_015283899, XM_015284279, XM_015284293, XM_015284294, XM_015284303, XM_015284338,
XM_015284339, XM_015284341, XM_015284560, XM_015284690, XM_015284841, XM_015285132, XM_015285133, XM_015285389, XM_015285681, XM_015286672, XM_015286890, XM_015287292, XM_015287293, XM_015287294, XM_015287295, XM_015287296, XM_015287297, XM_015287298, XM_015287299, XM_015287300, XM_015287301, XM_015287341, XM_015287669, XM_015289626, XM_015289894,
XM_015289895, XM_015289896, XM_015289953, XM_015290033, XM_015290287, XM_015290375, XM_015290692, XM_015290718, XM_015290719, XM_015291181, XM_015291944, XM_015292001, XM_015292124, XM_015292337, XM_015292497, XM_015292971, XM_015294033, XM_015294578, XM_015295971, XM_015296332, XM_015296363, XM_015296781, XM_015297204, XM_015300061, XM_015300062,
XM_015300064, XM_015300066, XM_015300067, XM_015300068, XM_015300069, XM_015300070, XM_015301090, XM_425553
